# TG(22:1(13Z)/22:0/22:1(13Z))

Organism: Homo sapiens
Source: Harmonizome dataset HMDB Metabolites of Enzymes
Set type: metabolite
Association: protein-metabolite associations by manual literature curation
Measurement: association by literature curation

Genes (34):
APOA1 APOA4 APOA5 APOB APOC3 APOE CD36 CEL CES1 CETP CPT1A CPT1B CPT2 DGAT1 DGAT2 LIPA LIPC LIPE LIPF LIPG LPL MGLL MOGAT1 MOGAT2 MOGAT3
MTTP P4HB PLB1 PNLIP PNLIPRP1 PNLIPRP2 PNPLA3 PNPLA4 SLC27A1

Link: http://www.hmdb.ca/metabolites/HMDB51493
